Organism: Homo sapiens
Source: Harmonizome dataset COMPARTMENTS Curated Protein Localization Evidence Scores
Set type: cellular component
Association: protein-cellular component associations by integrating evidence from manual literature curation
Measurement: association by literature curation

Genes (15):
BBS4 LCK CDK5RAP2 NEK1 TNKS2 TUBE1 TNKS PCM1 HOOK3 AKAP9 SNORA29 TUBG2 TUBG1 NEDD1 PCNT

Set: pericentriolar material
A network of small fibers that surrounds the centrioles in cells; contains the microtubule nucleating activity of the centrosome. (Gene Ontology, GO_0000242)
